hermaphrodite
Caenorhabditis elegans, WormEnrichr library Anatomy GeneRIF Predicted zscore

Set type: genes predicted for the term from their co-expression with genes already linked to it

Genes (200):
aakg-1, abts-3, aex-3, akap-1, amt-3, apa-2, arcp-1, B0198.3, bug-1, C03H5.6, cbp-1, cdh-1, cdka-1, cest-19, cfi-1, cha-1, che-3, che-7, ckk-1, ckr-2, cla-1, clh-2, cls-3, cpna-5, daf-2,
daf-3, daf-4, daf-5, dgk-1, dgk-3, dgk-5, DH11.5, dip-2, dkf-2, dmsr-8, dop-5, dop-6, dyn-1, eat-4, egl-10, egl-19, egl-2, egl-8, F07C6.4, F10E7.9, F26F12.3, F28E10.1, F32B5.7, F39C12.1, F54C8.6,
F54C9.7, fmil-1, frm-3, frm-8, gar-2, gbb-1, gei-8, gfrl-1, glb-25, glc-3, gogo-1, gpa-7, gpb-1, H10E21.5, hda-4, hecd-1, hif-1, ida-1, ilcr-1, jac-1, jip-1, jnk-1, K05F1.6, K09F5.6, kvs-3,
let-526, let-765, lev-10, lin-14, lin-59, lrp-2, lst-6, M02E1.1, M03C11.1, madd-2, magi-1, marc-5, mca-3, mfsd-6, mgl-3, mig-38, mig-39, mpz-1, nca-2, ncx-4, nep-11, nhl-2, nhr-88, nlr-1, nrsn-1,
nrx-1, olrn-1, osm-3, pac-1, par-1, pcf-11, pde-1, pde-3, pde-4, phkb-1, pis-1, pitp-1, plc-1, pll-1, plx-1, plx-2, pqn-41, pqn-87, prhg-1, ptl-1, ptp-1, ptp-3, qui-1, R04E5.8, rab-3,
rbc-1, rbc-2, rbf-1, rgs-6, rimb-1, rpi-2, rpm-1, sax-7, sea-2, seb-3, ser-3, set-16, sipa-1, slo-1, sma-9, spc-1, ssl-1, sul-2, syd-1, syg-1, T04C9.1, T28B11.1, T28D6.5, tba-5, tbc-17,
tbc-8, ten-1, tftc-1, toe-4, tol-1, tom-1, tpa-1, trk-1, trp-2, tub-2, twk-2, ubc-17, unc-10, unc-103, unc-104, unc-13, unc-16, unc-18, unc-2, unc-26, unc-31, unc-33, unc-34, unc-40, unc-41,
unc-44, unc-51, unc-53, unc-70, unc-73, unc-77, unc-79, unc-80, unc-9, vab-1, vps-50, wdfy-3, Y106G6G.2, Y39G10AR.11, Y43F8C.3, Y50D7A.8, Y53F4B.12, Y54G2A.26, Y64G10A.7, Y75B8A.13, zag-1, zfh-2, zfp-1, ZK1307.7, zoo-1
